# FOS (Fos proto-oncogene, AP-1 transcription factor subunit)

Organism: Homo sapiens
Source: ChEA3 tissue library, skin
Content: genes co-expressed with the factor in samples of this tissue

Co-expressed genes (300):
FOSB, EGR1, ACTG1P11, ACTG1P2, EEF1A1P28, RP11-288E14.2, EEF1A1P8, RPS16P9, LILRA2, DPYSL2, EEF1A1P2, FNIP1, RP11-553P9.1, IFITM2, RP11-9D8.1, ARID5B, EEF1GP1, EEF1A1P14, BICC1, LYL1, AC018738.2, FTLP3, RP11-111F16.2, PDXDC2P, CTD-2063L20.1,
RPL3P1, CSNK1A1, RAP2B, SAR1A, MARCKS, ZDHHC8BP, CTC-543D15.1, EEF1A1P22, CHP1, TLK1, EEF1A1P38, RPL21P7, CTTN, EEF1A1P29, DUSP1, RP11-169K16.8, RP11-439L8.2, NR1I3, PTEN, SEC22B, RP11-64K7.1, RP11-778D9.4, ANXA2P3, RP11-267J23.1, GAPDHP72,
RPL7P47, PRXL2C, FTLP2, RPL3P3, EEF1A1P36, EEF1A1P25, RPL7P33, NDUFV2P1, MARCKSL1P2, CYP3A43, RPL15P18, FAM114A1, ADRA1A, EEF1A1P33, RP11-229P13.2, LUM, FKBP1C, CIROZ, SPCS2P4, DMBT1L1, PIP4K2A, GAPDHP38, RPL3P7, GAPDHP74, RPL3P9,
C6orf62, AC063976.7, GAPDHP70, TTC39C, RUNX1T1, RP5-988G15.1, RP11-247I13.3, NPM1P34, ANXA2P2, RPL7P6, RPL21P129, RP11-278L15.6, RPL21P127, GAPDHP69, RP11-85G20.2, SLC25A5P1, GLRXP3, GAPDHP71, RP11-175P19.2, RP11-69L16.5, RPL7P8, RPS3AP49, TMSB4XP4, RP11-490K7.1, RPL3P12,
RP1-72A23.3, PSME2P2, MRPS36P1, EEF1A1P42, CAPZA1, MIDEAS, RP4-725G10.3, RP11-302I18.1, NBPF17P, RP11-254A17.1, STAT2, RPSAP53, RP11-234B24.6, ANXA2P1, HSP90AA6P, TBL1XR1, LRTM1, RPL3P5, RP11-208P4.1, ACOXL, CAMK2D, RP11-566K19.12, TMEM263, RP11-362F19.2, SHH,
PHKG1, RP11-134K1.2, EEF1A1P19, TBX15, RP11-353H3.1, RP11-113A11.1, NPM1P33, RP11-100N21.1, STRN3, RPL21P111, PSG10P, AC006386.1, AC012005.1, BOLL, SRSF6, MIER1, RPL3P8, RPS3P6, MTCO3P21, SIGLEC11, GAPDHP65, RP11-26H16.1, EXOC3L2, KCNA7, RP11-889L3.1,
RP11-12M9.4, TAPBP, MYT1L, TSPYL1, RPL7P56, GAPDHP64, PPP1CB, RP11-466F5.6, CFAP97D1, GAPDHP21, MTND4P30, RP11-407P2.1, RPS18P13, FTLP5, AQP6, MEIS1, RP11-73B8.1, RPL3P10, SDHD, SLC22A11, RPL5P1, RP11-561B11.1, NOS2P3, SNX5P1, UNGP1,
CTD-2542C24.2, RPS6P20, RP11-153I24.5, CTC-260F20.3, RP11-378G13.2, SKP1, SRP14, IAPP, CLEC4C, AC016582.2, DCUN1D4, CHURC1-FNTB, IYD, PRSS40A, EEF1A1P9, EEF1A1P34, AC067945.3, RPL15P2, RP11-389O22.4, SLAMF6, SVOP, RP11-428G5.7, CACUL1, MGST3, OTUD6A,
RNASEK-C17orf49, RPL36AP15, AC110926.4, SLIRP-OT1, URGCP-MRPS24, RP11-481K9.4, RP11-114H7.1, SCN11A, PPP2R5C, DHRS3, POLN, RP13-93L13.2, SLC30A2, EEF1A1P26, RP11-16F15.2, RP11-809N15.3, ARRDC3, RPL15P20, CNBD2, RP11-428J1.2, CTD-2267D19.4, C14orf39, Z97634.3, MKRN9P, EEF1A1P30,
GAPDHP60, CTD-2158P22.1, C1orf167, BNIP3L, ZFP36, FTL, MDS2, HSPB3, FAM171B, RP11-49K24.6, GAPDHP20, GLRA3, RBMS3, CRTAM, SLC66A1LP, RP11-400K9.1, ACTBP11, RP13-585F24.1, NBPF2P, AL354828.1, TMPRSS11BNL, RP11-74M13.4, RP1-40G4P.1, NBPF14, IARS2P1,
PXK, BCL2L15, AC145141.1, AC139143.2, RP11-133K1.1, GP2, EEF1GP5, SMPD4P1, FMO5, RP11-480I12.9, SIGLEC8, RP11-24H1.1, HERPUD1, TMEM35B, OTOA, CASP1, RP11-339A7.1, IL40, KCTD19, AC005176.2, RPL5P8, RP11-804M7.1, AC006445.7, CAGE1, TMEM191C,
NPM1P22, KBTBD12, CHN1, RP11-570G20.1, HSD17B13, CYP17A1, MTCO1P53, GAPDHP1, AC010886.2, FKBP7, AEBP2, ZNF385C, ACTBP7, GSTT4, GAPDHP73, C2CD4A, ACTBP9, MLLT3, AC079834.1, TBX6, LSM12, SLA2, SEC14L4, NLRP8, VAMP5
